Organism: Homo sapiens
Source: miEAA, miRPathDB GO Biological process mature

microRNAs (1):
- hsa-miR-101-3p

microRNA set: male germ-line sex determination
